H3C3 (Homo sapiens): relations recorded in curated interaction databases (part 1 of 2)

H3C3 interacts with A2M (IntAct) [PMID 32814053]; ACE2 (BioGRID) [PMID 36057605]; ACIN1 (BioGRID) [PMID 26527279]; ACO2 (BioGRID) [PMID 27684187]; ACTBL2 (IntAct/BioGRID) [PMID 29568061]; ACTG1 (BioGRID) [PMID 26527279]; ACTL6A (BioGRID) [PMID 26527279, 36089195]; ACTR5 (IntAct) [PMID 29643506]; ADNP (IntAct/BioGRID) [PMID 29568061, 34079125, 36089195]; ADNP2 (BioGRID) [PMID 36089195]; ADSS2 (BioGRID) [PMID 27684187]; AFF4 (IntAct/BioGRID) [PMID 29568061, 36089195]; AHCTF1 (BioGRID) [PMID 34079125, 36089195]; AHSG (IntAct/BioGRID) [PMID 29568061]; AIMP2 (IntAct) [PMID 27107014]; AIRE (IntAct/BioGRID) [PMID 18292755]; AKAP5 (IntAct/BioGRID) [PMID 26496610]; AKT2 (BioGRID) [PMID 22158034]; ANAPC1 (IntAct/BioGRID) [PMID 29568061]; ANAPC11 (BioGRID) [PMID 32076268]; ANAPC16 (IntAct/BioGRID) [PMID 29568061]; ANAPC5 (IntAct/BioGRID) [PMID 29568061]; ANAPC7 (BioGRID) [PMID 36089195]; ANK3 (BioGRID) [PMID 34079125]; ANKRD42 (IntAct/BioGRID) [PMID 29568061].
H3C3 interacts with ANLN (BioGRID) [PMID 36089195]; ANP32A (BioGRID) [PMID 15100215, 15136563]; ANP32B (IntAct/BioGRID) [PMID 18039846, 29568061]; ANP32E (IntAct/BioGRID) [PMID 24463511, 29568061]; AP2B1 (BioGRID) [PMID 34079125]; APEX1 (BioGRID) [PMID 36089195]; API5 (IntAct/BioGRID) [PMID 29568061]; APLF (BioGRID) [PMID 33961781]; AQR (IntAct/BioGRID) [PMID 29568061]; ARHGAP11A (IntAct/BioGRID) [PMID 25281560, 36089195]; ARID2 (IntAct/BioGRID) [PMID 26527279, 29568061, 36089195]; ARID3A (IntAct/BioGRID) [PMID 29568061, 36089195]; ARID3B (BioGRID) [PMID 36089195]; ARID4A (BioGRID) [PMID 36089195]; ARID4B (IntAct/BioGRID) [PMID 29568061]; ASF1A (BIND/IntAct/DIP/BioGRID/HPRD) [PMID 10759893, 14718166, 15664198, 18971269, 19410544, 19498464 and 13 more]; ASF1B (BIND/IntAct/DIP/BioGRID/HPRD) [PMID 12842904, 14718166, 15664198, 17353931, 19410544, 19498464 and 12 more]; ASH1L (BioGRID) [PMID 17923682, 21239497]; ASH2L (BioGRID) [PMID 16713563]; ASXL2 (BioGRID) [PMID 11742995, 27775714]; ATAD2 (IntAct/BioGRID) [PMID 25281560, 34079125, 36089195]; ATAD2B (BioGRID) [PMID 36089195]; ATAD5 (IntAct/BioGRID) [PMID 25281560, 29568061, 34079125, 36089195]; ATM (BioGRID) [PMID 20081839]; ATP5MG (BioGRID) [PMID 36089195].
H3C3 interacts with ATRX (IntAct/BioGRID) [PMID 21421568, 29568061, 33961781, 34079125, 36089195]; ATXN1 (IntAct/BioGRID) [PMID 23275563]; ATXN3 (IntAct) [PMID 32814053]; ATXN7 (IntAct) [PMID 15115762]; AURKA (BioGRID) [PMID 20596670]; AURKB (BioGRID/HPRD) [PMID 10949293, 11756469, 18477699, 21397507, 24571573, 34079125 and 1 more]; AURKC (BioGRID) [PMID 15316025]; BANF1 (IntAct/BioGRID) [PMID 16203725, 16622419, 25281560]; BAP1 (BioGRID) [PMID 36089195]; BARD1 (IntAct/BioGRID) [PMID 25281560, 25634209, 36089195]; BAZ1A (BioGRID) [PMID 25533843, 34079125, 36089195]; BAZ1B (IntAct/BioGRID) [PMID 23319141, 29568061, 34079125, 36089195]; BAZ2A (BioGRID) [PMID 34079125, 36089195]; BAZ2B (BioGRID) [PMID 36089195]; BBX (IntAct/BioGRID) [PMID 29568061, 36089195]; BCAP31 (BioGRID) [PMID 34079125]; BCAS3 (BioGRID) [PMID 17505058]; BCAS4 (BioGRID) [PMID 17505058]; BCCIP (IntAct/BioGRID) [PMID 29568061, 36089195]; BCLAF1 (BioGRID) [PMID 26527279]; BCORL1 (BioGRID) [PMID 36089195]; BIRC5 (BioGRID) [PMID 36089195]; BLM (IntAct/BioGRID) [PMID 29568061, 34079125, 36089195]; BMI1 (BioGRID) [PMID 26468281, 36089195]; BMS1 (BioGRID) [PMID 26527279].
H3C3 interacts with BOD1L1 (BioGRID) [PMID 36089195]; BOLA2 (BioGRID) [PMID 26527279]; BOLA2B (BioGRID) [PMID 26527279]; BOP1 (BioGRID) [PMID 36089195]; BORCS6 (BioGRID) [PMID 34079125]; BPTF (IntAct/BioGRID) [PMID 16728976, 29568061, 34079125, 36089195]; BRCA1 (BioGRID) [PMID 36089195]; BRD1 (IntAct/BioGRID) [PMID 25281560, 27142060, 36089195]; BRD2 (IntAct/BioGRID) [PMID 21179020, 25281560, 29568061, 34079125, 36089195]; BRD3 (IntAct/BioGRID) [PMID 25281560, 34079125, 36089195]; BRD4 (IntAct/BioGRID) [PMID 19766566, 29568061, 30554943, 32416067, 36089195]; BRD7 (IntAct/BioGRID) [PMID 12489984, 26527279, 29568061, 36089195]; BRD8 (IntAct) [PMID 24463511]; BRD9 (BioGRID) [PMID 36089195]; BRIP1 (BioGRID) [PMID 27399284, 36089195]; BRIX1 (IntAct/BioGRID) [PMID 29568061]; BRMS1L (IntAct/BioGRID) [PMID 29568061]; BRPF1 (BioGRID) [PMID 20400950, 36089195]; BTF3 (BioGRID) [PMID 33644029]; BUB3 (BioGRID) [PMID 26527279]; BUD31 (IntAct/BioGRID) [PMID 29568061, 36089195]; C17orf49 (IntAct/BioGRID) [PMID 29568061]; C1QBP (IntAct/BioGRID) [PMID 29568061, 33961781]; C1orf174 (IntAct/BioGRID) [PMID 29568061]; C5orf24 (BioGRID) [PMID 36089195].
H3C3 interacts with C7orf50 (IntAct/BioGRID) [PMID 29568061, 36089195]; C9orf78 (IntAct/BioGRID) [PMID 29568061, 36089195]; CABIN1 (IntAct/BioGRID) [PMID 24981860, 25281560, 33961781]; CACTIN (IntAct/BioGRID) [PMID 29568061, 36089195]; CALR (BioGRID) [PMID 36089195]; CAMK2A (IntAct/BioGRID) [PMID 31980649]; CAMSAP3 (BioGRID) [PMID 26527279]; CARM1 (BioGRID) [PMID 12498683, 15471871, 17043108, 22451921, 28844863]; CBX1 (IntAct/BioGRID/HPRD) [PMID 11242053, 11882902, 15100215, 15136563, 15960974, 16415788 and 5 more]; CBX2 (IntAct/DIP/BioGRID) [PMID 18927235, 25281560, 34079125, 36089195]; CBX3 (IntAct/BioGRID) [PMID 15136563, 16415788, 20011120, 20871592, 24576085, 24981860 and 4 more]; CBX4 (IntAct/DIP/BioGRID) [PMID 18927235, 36089195]; CBX5 (IntAct/BioGRID) [PMID 16415788, 16622419, 16687578, 19498464, 19783980, 20011120 and 10 more]; CBX6 (IntAct/DIP/BioGRID) [PMID 18927235]; CBX7 (IntAct/DIP/BioGRID) [PMID 16537902, 18927235]; CBX8 (IntAct/DIP/BioGRID) [PMID 18927235, 36089195]; CCAR1 (BioGRID) [PMID 26527279]; CCDC6 (BioGRID) [PMID 26496610]; CCDC71L (BioGRID) [PMID 36089195]; CCDC86 (BioGRID) [PMID 26527279, 36089195]; CCDC92 (IntAct) [PMID 27107014]; CCNF (BioGRID) [PMID 33729478]; CCNL1 (BioGRID) [PMID 36089195]; CD81 (BioGRID) [PMID 23463506]; CDAN1 (IntAct/BioGRID) [PMID 22407294, 24981860, 25281560].
H3C3 interacts with CDC16 (IntAct/BioGRID) [PMID 29568061]; CDC20 (BioGRID) [PMID 36520528]; CDC23 (IntAct/BioGRID) [PMID 29568061]; CDC27 (IntAct/BioGRID) [PMID 29568061, 36089195]; CDC45 (BioGRID) [PMID 20818375]; CDC73 (BioGRID) [PMID 22451921]; CDCA2 (IntAct/BioGRID) [PMID 25281560, 34079125, 36089195]; CDCA5 (IntAct/BioGRID) [PMID 25281560, 34079125]; CDCA8 (IntAct/BioGRID) [PMID 25281560, 34079125, 36089195]; CDH1 (BioGRID) [PMID 25468996, 29466696]; CDIN1 (IntAct/BioGRID) [PMID 25281560]; CDK8 (IntAct) [PMID 26496610]; CDK9 (BioGRID) [PMID 26209609]; CDYL (IntAct/BioGRID) [PMID 16415788, 19808672, 33097091, 34079125, 36089195]; CDYL2 (BioGRID) [PMID 33097091]; CENPA (BioGRID/HPRD) [PMID 15282608, 16622419]; CENPC (BioGRID) [PMID 34079125, 36089195]; CENPM (BioGRID) [PMID 25775162]; CENPT (BioGRID) [PMID 25775162]; CENPV (BioGRID) [PMID 36089195]; CENPW (BioGRID) [PMID 25775162]; CEP170P1 (IntAct) [PMID 26496610]; CETN2 (BioGRID) [PMID 33961781]; CFDP1 (IntAct/BioGRID) [PMID 29568061]; CHAF1A (BIND/IntAct/DIP/BioGRID/HPRD) [PMID 14718166, 15327775, 15664198, 16622419, 17081972, 19410544 and 16 more].
H3C3 interacts with CHAF1B (BIND/IntAct/DIP/BioGRID/HPRD) [PMID 14718166, 15664198, 16622419, 17081972, 19410544, 19410545 and 16 more]; CHAMP1 (IntAct/BioGRID) [PMID 29568061, 36089195]; CHD1 (BioGRID) [PMID 16372014, 34079125, 36089195]; CHD1L (BioGRID) [PMID 36089195]; CHD3 (IntAct/BioGRID) [PMID 11850410, 16728976, 25533843, 29020631, 29568061, 34079125 and 1 more]; CHD4 (BioGRID) [PMID 21278251, 24576085, 26527279, 31970415, 32251276, 32744500 and 1 more]; CHD5 (BioGRID) [PMID 36089195]; CHD6 (BioGRID) [PMID 36089195]; CHD7 (BioGRID) [PMID 34079125, 36089195]; CHD8 (IntAct/BioGRID) [PMID 29568061, 34079125, 36089195]; CHEK1 (BioGRID) [PMID 29760279]; CHERP (BioGRID) [PMID 26527279]; CHTOP (IntAct/BioGRID) [PMID 29568061]; CHUK (BioGRID) [PMID 35918322]; CIC (BioGRID) [PMID 36089195]; CIZ1 (BioGRID) [PMID 36089195]; CKAP4 (BioGRID) [PMID 26527279, 34079125]; CLPX (IntAct/BioGRID) [PMID 29568061]; CLTCL1 (BioGRID) [PMID 33961781]; CMAS (IntAct/BioGRID) [PMID 25281560, 29568061, 36089195]; CNBP (BioGRID) [PMID 26527279]; CNOT7 (IntAct) [PMID 24209620]; COPRS (IntAct/BioGRID) [PMID 18404153, 26527279]; COPS2 (BioGRID) [PMID 17339334]; CPVL (IntAct/BioGRID) [PMID 25281560].
H3C3 interacts with CREB1 (BioGRID) [PMID 12933667, 19279000]; CREBBP (BioGRID) [PMID 10097092, 11585930, 12566391, 12665567, 14720327, 15005629 and 7 more]; CRTC2 (BioGRID) [PMID 19279000]; CSN2 (BioGRID) [PMID 36089195]; CSNK2A1 (BioGRID) [PMID 36089195]; CSNK2A2 (BioGRID) [PMID 36089195]; CSNK2B (BioGRID) [PMID 36089195]; CSTB (BioGRID) [PMID 20075068, 26527279]; CSTF3 (IntAct/BioGRID) [PMID 29568061]; CTBP1 (IntAct) [PMID 31041561]; CTCF (IntAct/BioGRID) [PMID 29568061]; CTCFL (BioGRID) [PMID 17048991]; CTDSPL2 (BioGRID) [PMID 36089195]; CTNNB1 (BioGRID) [PMID 27684187]; CTNNBL1 (IntAct/BioGRID) [PMID 29568061]; CTR9 (BioGRID) [PMID 22451921]; CTSD (IntAct) [PMID 32814053]; CUL4A (BioGRID) [PMID 17041588]; CUL4B (BioGRID) [PMID 28225217]; CUX1 (IntAct/BioGRID) [PMID 29568061, 34079125, 36089195]; CWC15 (BioGRID) [PMID 26527279]; CWC27 (BioGRID) [PMID 36089195]; CWF19L1 (IntAct/BioGRID) [PMID 29568061]; CYP1B1 (BioGRID) [PMID 26944194]; DAP3 (BioGRID) [PMID 36089195].
H3C3 interacts with DAW1 (BioGRID) [PMID 24981860]; DAXX (IntAct/DIP/BioGRID) [PMID 23142979, 25275136, 28514442, 33961781]; DBN1 (BioGRID) [PMID 26527279]; DCAF1 (BioGRID) [PMID 22184063]; DCPS (BioGRID) [PMID 29478914]; DCUN1D5 (BioGRID) [PMID 36089195]; DDB1 (IntAct/BioGRID) [PMID 17041588, 31142837, 36089195]; DDB2 (IntAct/BioGRID) [PMID 28035050, 31142837]; DDX10 (IntAct/BioGRID) [PMID 29568061]; DDX18 (IntAct/BioGRID) [PMID 29568061]; DDX21 (BioGRID) [PMID 26527279]; DDX24 (IntAct/BioGRID) [PMID 29568061, 36089195]; DDX27 (IntAct/BioGRID) [PMID 29568061]; DDX31 (IntAct/BioGRID) [PMID 29568061, 36089195]; DDX52 (IntAct/BioGRID) [PMID 29568061]; DDX54 (IntAct/BioGRID) [PMID 29568061, 36089195]; DDX55 (BioGRID) [PMID 36089195]; DEK (IntAct/BioGRID) [PMID 12140263, 16696975, 29568061, 36089195]; DENND6A (BioGRID) [PMID 34079125]; DHCR7 (BioGRID) [PMID 36089195]; DHFR2 (BioGRID) [PMID 34079125]; DHX35 (IntAct/BioGRID) [PMID 29568061]; DHX37 (IntAct/BioGRID) [PMID 29568061, 36089195]; DHX38 (IntAct/BioGRID) [PMID 29568061]; DHX8 (BioGRID) [PMID 36089195].
H3C3 interacts with DIDO1 (IntAct/BioGRID) [PMID 29568061, 34581668, 36089195]; DLGAP5 (BioGRID) [PMID 36089195]; DMAP1 (IntAct/BioGRID) [PMID 24463511, 29568061, 36089195]; DNAJC11 (IntAct) [PMID 26496610]; DNAJC17 (IntAct/BioGRID) [PMID 29568061]; DNAJC8 (IntAct/BioGRID) [PMID 29568061]; DNAJC9 (IntAct/BioGRID) [PMID 19410544, 25281560, 26527279, 29568061, 32296183, 33957083 and 1 more]; DNM2 (IntAct) [PMID 32814053]; DNMT1 (IntAct/BioGRID) [PMID 26527279, 29568061, 32144273, 32884836, 34079125, 36089195]; DNMT3A (IntAct/BioGRID) [PMID 19834512, 20223770, 25281560, 26912663, 34079125, 36089195]; DNMT3B (BioGRID) [PMID 26912663]; DNTTIP1 (IntAct/BioGRID) [PMID 25281560, 36089195]; DNTTIP2 (BioGRID) [PMID 34079125, 36089195]; DPF2 (BioGRID) [PMID 27775714, 28533407, 29429572]; DPF3 (IntAct/BioGRID) [PMID 27402533]; DPP4 (BioGRID) [PMID 34709727]; DPY30 (BioGRID) [PMID 36089195]; DSP (BioGRID) [PMID 26527279]; DTX2 (BioGRID) [PMID 32937373]; DYNC1H1 (IntAct/BioGRID) [PMID 29568061]; DYRK1A (BioGRID) [PMID 10644696]; E2F7 (BioGRID) [PMID 26527279]; EBNA1BP2 (IntAct/BioGRID) [PMID 29568061, 34079125, 36089195]; EDF1 (IntAct/BioGRID) [PMID 25281560, 29568061]; EED (BioGRID) [PMID 17210640, 34079125, 36089195].
H3C3 interacts with EEF1A1 (BioGRID) [PMID 26527279]; EGFR (IntAct) [PMID 12577067]; EGLN1 (BioGRID) [PMID 19624289]; EHMT1 (IntAct/BioGRID) [PMID 20084102, 20118233, 29568061, 30102379, 33961781, 34079125 and 1 more]; EHMT2 (IntAct/BioGRID) [PMID 16185068, 20118233, 25420628, 29568061, 33961781, 34079125 and 1 more]; EID1 (BioGRID) [PMID 11964378]; EIF4B (BioGRID) [PMID 26527279]; EIF4G1 (BioGRID) [PMID 24248602]; ELF2 (IntAct/BioGRID) [PMID 25281560, 29568061, 36089195]; ELK4 (IntAct/BioGRID) [PMID 31980649]; ELOA (IntAct/BioGRID) [PMID 29568061, 36089195]; EMD (IntAct/BioGRID) [PMID 29568061]; EMG1 (IntAct/BioGRID) [PMID 29568061, 36089195]; EP300 (BioGRID) [PMID 8945521, 10545121, 11689448, 11691934, 11830591, 11884585 and 35 more]; EP400 (IntAct) [PMID 24463511]; EPC1 (IntAct) [PMID 24463511]; EPC2 (IntAct) [PMID 24463511]; ERCC6 (BioGRID) [PMID 11003660]; ERH (BioGRID) [PMID 26527279]; ESCO1 (BioGRID) [PMID 20331966]; ESCO2 (BioGRID) [PMID 30779731]; ESR1 (IntAct/BioGRID) [PMID 23403292, 31527615]; ESR2 (BioGRID) [PMID 29509190]; ESS2 (BioGRID) [PMID 36089195]; ETV6 (BioGRID) [PMID 31941781].
H3C3 interacts with EXOSC10 (IntAct/BioGRID) [PMID 29568061]; EXOSC2 (IntAct/BioGRID) [PMID 29568061, 36089195]; EXOSC9 (IntAct/BioGRID) [PMID 29568061]; EYA3 (BioGRID) [PMID 36089195]; EZH2 (BioGRID) [PMID 16224021, 16431907, 33479123, 34079125, 35013218, 36089195 and 1 more]; EZHIP (IntAct/BioGRID) [PMID 29568061]; FAM169A (BioGRID) [PMID 36089195]; FAM50A (IntAct/BioGRID) [PMID 29568061, 36089195]; FAN1 (IntAct) [PMID 26496610]; FANCD2 (BioGRID) [PMID 22828868, 29760279]; FANCI (BioGRID) [PMID 36089195]; FBLIM1 (IntAct/BioGRID) [PMID 25416956, 28514442, 33961781]; FBLN1 (IntAct/BioGRID) [PMID 29568061]; FBXO38 (BioGRID) [PMID 36089195]; FBXO44 (BioGRID) [PMID 33357448]; FEN1 (IntAct/BioGRID) [PMID 29568061, 36089195]; FGF14 (IntAct) [PMID 25416956]; FLI1 (BioGRID) [PMID 36089195]; FLNA (BioGRID) [PMID 26527279]; FLOT1 (IntAct/BioGRID) [PMID 25281560]; FLYWCH1 (BioGRID) [PMID 36089195]; FLYWCH2 (IntAct/BioGRID) [PMID 25281560]; FOLH1B (BioGRID) [PMID 34079125]; FOXA1 (BioGRID) [PMID 27926873]; FOXC1 (BioGRID) [PMID 36089195].
H3C3 interacts with FOXJ3 (BioGRID) [PMID 36089195]; FOXK2 (BioGRID) [PMID 36089195]; FOXP1 (BioGRID) [PMID 31941781]; FRG1 (IntAct/BioGRID) [PMID 29568061, 36089195]; FSBP (BioGRID) [PMID 36089195]; FSIP2 (BioGRID) [PMID 36089195]; FTSJ3 (IntAct/BioGRID) [PMID 29568061]; GABPA (BioGRID) [PMID 36089195]; GADD45GIP1 (BioGRID) [PMID 26527279]; GATA4 (BioGRID) [PMID 36089195]; GATAD1 (BioGRID) [PMID 36089195]; GATAD2A (IntAct/BioGRID) [PMID 16415179, 26527279, 29568061, 34079125, 36089195]; GATAD2B (IntAct/BioGRID) [PMID 16415179, 26527279, 29568061, 33961781, 36089195]; GCG (BioGRID) [PMID 30713523]; GINS3 (BioGRID) [PMID 33961781]; GLYR1 (IntAct/BioGRID) [PMID 26527279, 26912663, 29568061, 34079125, 36089195]; GNB2 (BioGRID) [PMID 33961781]; GNB4 (IntAct/BioGRID) [PMID 25281560]; GNL2 (IntAct/BioGRID) [PMID 29568061, 36089195]; GNL3 (IntAct/BioGRID) [PMID 29568061]; GNL3L (BioGRID) [PMID 36089195]; GPATCH4 (BioGRID) [PMID 34079125, 36089195]; GPKOW (BioGRID) [PMID 36089195]; GPX4 (BioGRID) [PMID 36089195]; GRB2 (IntAct/BioGRID) [PMID 12577067].
H3C3 interacts with GRIP1 (BioGRID) [PMID 15471871]; GRN (IntAct) [PMID 32814053]; GRPEL1 (IntAct/BioGRID) [PMID 29568061]; GRWD1 (BioGRID) [PMID 34933446]; GSK3B (IntAct/BioGRID) [PMID 30824926]; GSN (IntAct) [PMID 21179020]; GSTO1 (BioGRID) [PMID 19567704]; GTF2E1 (IntAct/BioGRID) [PMID 29568061, 36089195]; GTF2E2 (IntAct/BioGRID) [PMID 29568061]; GTF2F1 (IntAct/BioGRID) [PMID 29568061]; GTF2F2 (IntAct/BioGRID) [PMID 29568061, 36089195]; GTF2I (BioGRID) [PMID 26527279, 36089195]; GTF3C1 (IntAct/BioGRID) [PMID 29568061, 34079125, 36089195]; GTF3C2 (IntAct/BioGRID) [PMID 29568061, 33961781, 36089195]; GTF3C3 (IntAct/BioGRID) [PMID 29568061, 36089195]; GTF3C4 (IntAct/BioGRID) [PMID 29568061, 36089195]; GTF3C5 (IntAct/BioGRID) [PMID 29568061, 36089195]; GTPBP4 (IntAct/BioGRID) [PMID 29568061, 36089195]; H1-0 (IntAct/BioGRID) [PMID 29568061, 34079125]; H1-1 (IntAct/BioGRID) [PMID 16622419, 29568061, 29764937]; H1-10 (IntAct/BioGRID) [PMID 29568061]; H1-2 (BioGRID) [PMID 23319141, 26527279]; H1-4 (BioGRID) [PMID 23319141]; H1-5 (BioGRID) [PMID 23319141]; H1-6 (BioGRID) [PMID 33961781].
H3C3 interacts with H2AC1 (IntAct/BioGRID) [PMID 26527279, 27992841]; H2AC11 (IntAct/BioGRID) [PMID 23319141, 24463511, 24981860, 28514442, 33961781]; H2AC13 (IntAct/BioGRID) [PMID 23319141, 24463511, 24981860, 28514442, 33961781]; H2AC15 (IntAct/BioGRID) [PMID 23319141, 24463511, 24981860, 28514442, 33961781]; H2AC16 (IntAct/BioGRID) [PMID 23319141, 24463511, 24981860, 28514442, 33961781]; H2AC17 (IntAct/BioGRID) [PMID 23319141, 24463511, 24981860, 28514442, 33961781]; H2AC18 (IntAct/BioGRID) [PMID 25281560, 31759698]; H2AC19 (IntAct/BioGRID) [PMID 25281560, 31759698]; H2AC20 (BioGRID) [PMID 8598932, 16622419, 22467210, 24981860, 26527279]; H2AC21 (IntAct/BioGRID) [PMID 28514442, 33961781]; H2AC4 (IntAct/DIP/BioGRID) [PMID 20080577, 20498094, 21743476, 23415232, 27248496, 29643506 and 2 more]; H2AC7 (IntAct) [PMID 27992841]; H2AC8 (IntAct/DIP/BioGRID) [PMID 20080577, 20498094, 21743476, 23415232, 27248496, 29643506 and 2 more]; H2AX (BioGRID) [PMID 16622419, 20224553, 20587414, 23319141, 26095369, 29229926 and 1 more]; H2AZ1 (BIND/IntAct/BioGRID) [PMID 11101893, 16622419, 23415232, 24463511, 33961781, 34079125]; H2BC1 (IntAct) [PMID 27992841]; H2BC10 (IntAct) [PMID 15115762, 24463511, 27992841]; H2BC11 (IntAct/DIP/BioGRID) [PMID 20498094, 21743476, 29643506, 31142837, 33961781]; H2BC12 (IntAct) [PMID 31759698]; H2BC18 (BioGRID) [PMID 34079125]; H2BC21 (BioGRID) [PMID 26527279, 34786730]; H2BC26 (BioGRID) [PMID 16622419]; H2BC3 (BioGRID) [PMID 20080577, 25533843, 27248496, 35938192]; H2BC4 (IntAct) [PMID 15115762, 24463511, 27992841]; H2BC6 (IntAct) [PMID 15115762, 24463511, 27992841].
H3C3 interacts with H2BC7 (IntAct) [PMID 15115762, 24463511, 27992841]; H2BC8 (IntAct) [PMID 15115762, 24463511, 27992841]; H3-3A (BioGRID) [PMID 29568061]; H3-3B (BioGRID) [PMID 29568061]; H3-7 (IntAct/BioGRID) [PMID 28514442, 33961781]; H3C13 (BioGRID) [PMID 24981860]; H3C14 (BioGRID) [PMID 24981860]; H3C15 (BioGRID) [PMID 24981860]; H4C1 (IntAct/DIP/BioGRID) [PMID 8598932, 12079350, 14578449, 14718166, 16622419, 18571423 and 25 more]; H4C11 (IntAct/DIP/BioGRID) [PMID 8598932, 12079350, 14578449, 14718166, 16622419, 18571423 and 25 more]; H4C12 (IntAct/DIP/BioGRID) [PMID 8598932, 12079350, 14578449, 14718166, 16622419, 18571423 and 25 more]; H4C13 (IntAct/DIP/BioGRID) [PMID 8598932, 12079350, 14578449, 14718166, 16622419, 18571423 and 25 more]; H4C14 (IntAct/DIP/BioGRID) [PMID 8598932, 12079350, 14578449, 14718166, 16622419, 18571423 and 25 more]; H4C15 (IntAct/DIP/BioGRID) [PMID 8598932, 12079350, 14578449, 14718166, 16622419, 18571423 and 25 more]; H4C16 (IntAct/DIP/BioGRID) [PMID 8598932, 12079350, 14578449, 14718166, 16622419, 18571423 and 25 more]; H4C2 (IntAct/DIP/BioGRID) [PMID 8598932, 12079350, 14578449, 14718166, 16622419, 18571423 and 25 more]; H4C3 (IntAct/DIP/BioGRID) [PMID 8598932, 12079350, 14578449, 14718166, 16622419, 18571423 and 25 more]; H4C4 (IntAct/DIP/BioGRID) [PMID 8598932, 12079350, 14578449, 14718166, 16622419, 18571423 and 25 more]; H4C5 (IntAct/DIP/BioGRID) [PMID 8598932, 12079350, 14578449, 14718166, 16622419, 18571423 and 25 more]; H4C6 (IntAct/DIP/BioGRID) [PMID 8598932, 12079350, 14578449, 14718166, 16622419, 18571423 and 25 more]; H4C8 (IntAct/DIP/BioGRID) [PMID 8598932, 12079350, 14578449, 14718166, 16622419, 18571423 and 25 more]; H4C9 (IntAct/DIP/BioGRID) [PMID 8598932, 12079350, 14578449, 14718166, 16622419, 18571423 and 25 more]; HADHA (IntAct/BioGRID) [PMID 29568061]; HASPIN (IntAct/BioGRID) [PMID 19918049, 21397507]; HAT1 (IntAct/DIP/BioGRID) [PMID 14718166, 19410544, 19498464, 20080577, 20504901, 24981860 and 7 more].
H3C3 interacts with HDAC1 (IntAct/BioGRID) [PMID 11850410, 24722339, 26496610, 26527279, 31874856, 36089195]; HDAC11 (IntAct/BioGRID) [PMID 23752268]; HDAC2 (BioGRID) [PMID 11850410, 12626569, 24722339, 36089195]; HDAC3 (BioGRID) [PMID 24722339]; HDAC5 (BioGRID) [PMID 24722339]; HDAC6 (BioGRID) [PMID 24722339, 35676659]; HDAC8 (BioGRID) [PMID 10926844]; HDGF (IntAct/BioGRID) [PMID 21907836, 25281560, 29568061, 36089195]; HDGFL2 (IntAct/BioGRID) [PMID 26721387, 29568061, 36089195]; HDGFL3 (BioGRID) [PMID 26912663]; HELLS (IntAct/BioGRID) [PMID 29568061, 34079125, 36089195]; HIRA (IntAct/BioGRID) [PMID 24981860, 25281560, 29568061, 33961781, 34079125, 36089195]; HIVEP1 (BioGRID) [PMID 36089195]; HLTF (BioGRID) [PMID 36089195]; HMCES (BioGRID) [PMID 33961781]; HMG20A (BioGRID) [PMID 33961781, 36089195]; HMGA1 (IntAct/BioGRID) [PMID 29568061, 34079125]; HMGA2 (IntAct/BioGRID) [PMID 25281560, 34079125]; HMGB1 (IntAct/BioGRID) [PMID 29568061, 29721183]; HMGB2 (IntAct/BioGRID) [PMID 29568061]; HMGB3 (IntAct/BioGRID) [PMID 25281560, 29568061, 36089195]; HMGN1 (BioGRID) [PMID 24981860]; HMGN2 (IntAct/BioGRID) [PMID 24981860, 29568061]; HMGN4 (IntAct/BioGRID) [PMID 25281560]; HMGXB4 (IntAct/BioGRID) [PMID 29568061, 36089195].
H3C3 interacts with HNF1B (BioGRID) [PMID 11242053]; HNRNPA1 (BioGRID) [PMID 26912663]; HNRNPA3 (IntAct/BioGRID) [PMID 29568061]; HNRNPAB (BioGRID) [PMID 26912663]; HNRNPK (BioGRID) [PMID 26527279]; HNRNPL (BioGRID) [PMID 26527279]; HOXA10 (BioGRID) [PMID 36089195]; HOXB9 (BioGRID) [PMID 36089195]; HOXD13 (BioGRID) [PMID 36089195]; HP1BP3 (IntAct/BioGRID) [PMID 29568061, 34079125, 36089195]; HPF1 (BioGRID) [PMID 28190768]; HSF1 (BioGRID) [PMID 35906200]; HSPA4 (BioGRID) [PMID 26527279]; HSPA5 (BioGRID) [PMID 26527279]; HSPA8 (BioGRID) [PMID 25330109]; HSPD1 (BioGRID) [PMID 26527279]; HTT (IntAct/BioGRID) [PMID 23275563, 32814053]; ICAM1 (BioGRID) [PMID 23463506]; IGSF8 (BioGRID) [PMID 23463506]; IK (IntAct/BioGRID) [PMID 29568061]; ILF3 (BioGRID) [PMID 26527279]; IMPDH2 (BioGRID) [PMID 34079125]; INCENP (IntAct/BioGRID) [PMID 25281560, 34079125, 36089195]; ING4 (IntAct/BioGRID) [PMID 17157298, 20053357, 20705953, 31754246, 32033221]; INO80 (IntAct) [PMID 29643506].
H3C3 interacts with INO80B (IntAct) [PMID 29643506]; INTS1 (IntAct/BioGRID) [PMID 29568061]; INTS12 (BioGRID) [PMID 36089195]; IPO4 (IntAct/BioGRID) [PMID 14718166, 19410544, 19498464, 22407294, 26527279, 28514442 and 2 more]; IPO5 (IntAct/BioGRID) [PMID 29568061, 36089195]; IPO7 (BioGRID) [PMID 36089195]; IPO9 (IntAct) [PMID 24463511]; IRF1 (BioGRID) [PMID 21740303]; ITGA4 (BioGRID) [PMID 22623428]; ITIH2 (IntAct/BioGRID) [PMID 29568061]; IWS1 (BioGRID) [PMID 33961781, 36089195]; JADE1 (BioGRID) [PMID 29382722]; JADE3 (BioGRID) [PMID 36089195]; JMJD1C (IntAct/BioGRID) [PMID 29568061, 36089195]; JMJD6 (BioGRID) [PMID 29373688]; KAT14 (BioGRID) [PMID 19103755]; KAT2A (IntAct/BioGRID) [PMID 14752096, 16287840, 18838386, 19103755, 29568061]; KAT2B (BioGRID) [PMID 10545121, 10891493, 11830591, 14752096, 15005629, 15611041 and 6 more]; KAT5 (BioGRID) [PMID 20351180, 29760279]; KAT6A (BioGRID) [PMID 11742995, 27775714]; KAT7 (BioGRID) [PMID 15963510, 29382722, 36089195]; KAT8 (BioGRID) [PMID 16227571, 19766566, 36089195]; KDELR1 (BioGRID) [PMID 36089195]; KDM1A (IntAct/DIP/BioGRID) [PMID 16079794, 16140033, 16223729, 16956976, 17529991, 20228790 and 4 more]; KDM1B (IntAct/BioGRID) [PMID 23266887, 25281560, 36089195].
H3C3 interacts with KDM2A (BioGRID) [PMID 34079125, 36089195]; KDM2B (BioGRID) [PMID 17994099, 22825849, 31218831, 31531877, 36089195]; KDM3A (BioGRID) [PMID 36089195]; KDM3B (BioGRID) [PMID 36089195]; KDM4A (IntAct/BioGRID) [PMID 16415788, 16601153, 16603238, 16732292, 34269483]; KDM4B (BioGRID) [PMID 36089195]; KDM4C (BioGRID) [PMID 16732293]; KDM5A (BioGRID) [PMID 36089195]; KDM5B (IntAct/DIP) [PMID 20228790]; KDM5C (IntAct) [PMID 17320160]; KDM5D (IntAct) [PMID 17320160]; KDM6A (BioGRID) [PMID 17713478, 34269483]; KDM6B (BioGRID) [PMID 17713478]; KDM8 (BioGRID) [PMID 24981860]; KHDRBS1 (BioGRID) [PMID 26527279]; KIAA1143 (IntAct/BioGRID) [PMID 29568061, 36089195]; KIF11 (IntAct/BioGRID) [PMID 26496610]; KIF18B (IntAct/BioGRID) [PMID 25281560, 29568061, 34079125, 36089195]; KIF20A (BioGRID) [PMID 36089195]; KIF20B (BioGRID) [PMID 34079125, 36089195]; KIF22 (IntAct/BioGRID) [PMID 25281560, 34079125, 36089195]; KIF23 (IntAct/BioGRID) [PMID 25281560, 29568061, 34079125, 36089195]; KIF2C (IntAct/BioGRID) [PMID 29568061]; KIF4A (IntAct/BioGRID) [PMID 29568061, 34079125, 36089195]; KIFAP3 (BioGRID) [PMID 20081839].
H3C3 interacts with KIFC1 (IntAct/BioGRID) [PMID 25281560, 29568061, 34079125, 36089195]; KMT2A (IntAct/BioGRID) [PMID 12453419, 16878130, 20452361, 20541251, 24235145, 24680668 and 5 more]; KMT2B (IntAct/BioGRID) [PMID 23870121, 29568061, 36089195]; KMT2C (BioGRID) [PMID 23870121]; KMT5A (IntAct/BioGRID) [PMID 24981860, 36089195]; KNOP1 (IntAct/BioGRID) [PMID 29568061, 34079125, 36089195]; KPNA1 (BioGRID) [PMID 36089195]; KPNA2 (BioGRID) [PMID 36089195]; KPNA5 (IntAct/BioGRID) [PMID 22810585, 29568061]; KRI1 (IntAct/BioGRID) [PMID 29568061]; KRR1 (IntAct/BioGRID) [PMID 29568061]; KRT10 (BioGRID) [PMID 36089195]; KRT18 (BioGRID) [PMID 26527279]; L3MBTL1 (IntAct) [PMID 16415788]; L3MBTL2 (BioGRID) [PMID 24369422, 36089195]; L3MBTL3 (IntAct/BioGRID) [PMID 29568061, 33097091]; LAMP2 (IntAct) [PMID 32814053]; LANCL2 (BioGRID) [PMID 36089195]; LARP1 (IntAct/BioGRID) [PMID 29568061]; LARP7 (IntAct/BioGRID) [PMID 29568061]; LASP1 (BioGRID) [PMID 25982273]; LBR (IntAct/BioGRID) [PMID 22052904, 29568061]; LCOR (IntAct/BioGRID) [PMID 25281560]; LCORL (BioGRID) [PMID 36089195]; LEMD3 (IntAct/BioGRID) [PMID 29568061].
H3C3 interacts with LEO1 (BioGRID) [PMID 22451921]; LIG3 (IntAct/BioGRID) [PMID 25281560, 29568061, 33961781, 34079125, 36089195]; LIMA1 (BioGRID) [PMID 26527279]; LIN28A (IntAct) [PMID 34816099]; LIN54 (BioGRID) [PMID 36089195]; LMNA (BioGRID) [PMID 25948554, 26527279, 30419336]; LNPK (BioGRID) [PMID 34079125]; LRIF1 (IntAct/BioGRID) [PMID 25281560, 36089195]; LRRC41 (BioGRID) [PMID 36089195]; LRRC59 (BioGRID) [PMID 36089195]; LRRK2 (BioGRID) [PMID 20876399]; LRWD1 (IntAct/BioGRID) [PMID 29568061, 36089195]; LTV1 (IntAct/BioGRID) [PMID 29568061]; LYAR (BioGRID) [PMID 36089195]; MACROH2A1 (BIND/IntAct/BioGRID) [PMID 16107708, 16622419, 23319141, 24981860, 25417162, 28514442 and 2 more]; MACROH2A2 (IntAct/BioGRID) [PMID 25281560, 33961781, 34079125]; MAD2L1 (BioGRID) [PMID 27198228]; MAGOHB (IntAct/BioGRID) [PMID 29568061]; MAP7D1 (IntAct/BioGRID) [PMID 29568061]; MAPRE2 (IntAct/BioGRID) [PMID 29568061]; MAT2A (BioGRID) [PMID 26527279]; MBD1 (BioGRID) [PMID 15327775]; MBD2 (BioGRID) [PMID 34079125]; MBD3 (IntAct/BioGRID) [PMID 26527279, 29568061, 33961781, 36089195]; MBD4 (BioGRID) [PMID 36089195].
H3C3 interacts with MBD5 (BioGRID) [PMID 26912663]; MCM2 (IntAct/DIP/BioGRID) [PMID 25963833, 26167883, 26527279, 28514442, 33961781]; MCM3 (IntAct/DIP/BioGRID) [PMID 26167883, 26527279, 29760279]; MCM4 (IntAct/BioGRID) [PMID 21179020, 26527279, 28514442, 33961781]; MCM5 (BioGRID) [PMID 25963833, 26527279]; MCM6 (IntAct/BioGRID) [PMID 26527279, 28514442, 33961781]; MCM7 (IntAct/BioGRID) [PMID 21179020, 26527279, 28514442, 33961781]; MDC1 (IntAct/BioGRID) [PMID 29568061, 34079125, 36089195]; MEAF6 (BioGRID) [PMID 36089195]; MECOM (BioGRID) [PMID 30462309]; MECP2 (IntAct/BioGRID) [PMID 25281560, 30102379, 34079125, 36089195]; MED1 (BioGRID) [PMID 36089195]; MED14 (IntAct/BioGRID) [PMID 29568061]; MED16 (BioGRID) [PMID 19410544]; MEN1 (IntAct/BioGRID) [PMID 17050672, 25281560, 29568061]; MEPCE (IntAct/BioGRID) [PMID 29568061]; METAP2 (BioGRID) [PMID 36089195]; METTL14 (IntAct) [PMID 29507755]; MGA (IntAct/BioGRID) [PMID 26527279, 29568061, 34079125, 36089195]; MICALL2 (BioGRID) [PMID 36307841]; MIDEAS (IntAct/BioGRID) [PMID 29568061, 36089195]; MIER1 (BioGRID) [PMID 36089195]; MIER2 (BioGRID) [PMID 36089195]; MIS12 (BioGRID) [PMID 36089195]; MIS18BP1 (BioGRID) [PMID 36089195].
H3C3 interacts with MKI67 (IntAct/BioGRID) [PMID 29568061, 34079125, 36089195]; MLH1 (BioGRID) [PMID 36089195]; MLLT1 (IntAct/BioGRID) [PMID 29568061]; MLLT3 (BioGRID) [PMID 30385749]; MLLT6 (BioGRID) [PMID 36089195]; MMS22L (IntAct/BioGRID) [PMID 26527279, 28514442, 33961781]; MOGS (IntAct/BioGRID) [PMID 29568061]; MORC2 (IntAct/BioGRID) [PMID 29568061, 32112098, 36089195]; MORC3 (IntAct/BioGRID) [PMID 25281560, 34079125, 36089195]; MORF4L2 (BioGRID) [PMID 36089195]; MOV10 (IntAct/BioGRID) [PMID 29568061]; MPG (BioGRID) [PMID 36089195]; MPHOSPH8 (IntAct/BioGRID) [PMID 20871592, 25870236, 36089195]; MRE11 (BioGRID) [PMID 26527279]; MRGBP (BioGRID) [PMID 36089195]; MRPL12 (IntAct/BioGRID) [PMID 29568061]; MRPL28 (IntAct/BioGRID) [PMID 29568061]; MRPS22 (IntAct/BioGRID) [PMID 29568061]; MRPS23 (IntAct/BioGRID) [PMID 29568061]; MRPS26 (IntAct/BioGRID) [PMID 29568061]; MRPS27 (IntAct/BioGRID) [PMID 29568061]; MRPS28 (BioGRID) [PMID 26527279]; MRPS34 (IntAct/BioGRID) [PMID 29568061]; MRPS35 (IntAct/BioGRID) [PMID 29568061]; MRPS5 (IntAct/BioGRID) [PMID 29568061].
H3C3 interacts with MRPS7 (IntAct/BioGRID) [PMID 29568061]; MRPS9 (IntAct/BioGRID) [PMID 29568061]; MSH2 (IntAct/BioGRID) [PMID 29568061, 36089195]; MSH3 (IntAct/BioGRID) [PMID 29568061, 33961781, 36089195]; MSH6 (IntAct/BioGRID) [PMID 26912663, 29568061, 36089195]; MSL1 (IntAct/BioGRID) [PMID 25281560, 36089195]; MSL3 (IntAct/BioGRID) [PMID 16227571, 25281560]; MTA1 (IntAct/BioGRID) [PMID 29568061, 33961781, 34079125]; MTA2 (BioGRID) [PMID 11850410, 26527279, 33961781, 36089195]; MTA3 (IntAct/BioGRID) [PMID 29568061, 33961781, 34079125, 36089195]; MTF2 (IntAct/BioGRID) [PMID 28869966, 36089195]; MYB (BioGRID) [PMID 29954426]; MYBBP1A (IntAct/BioGRID) [PMID 29568061]; MYC (IntAct) [PMID 21179020]; MYCBP (BioGRID) [PMID 26527279]; MYH10 (IntAct/BioGRID) [PMID 29568061]; MYH14 (IntAct/BioGRID) [PMID 29568061]; MYLK2 (IntAct/BioGRID) [PMID 31980649]; MYOD1 (BioGRID) [PMID 16858404]; MYSM1 (IntAct/BioGRID) [PMID 29568061, 36089195]; NACA (IntAct/BioGRID) [PMID 29568061]; NAP1L1 (IntAct/BioGRID) [PMID 24463511, 30902546]; NASP (IntAct/DIP/BioGRID/HPRD) [PMID 14718166, 16189514, 19410544, 19498464, 20080577, 20167597 and 13 more]; NAT10 (IntAct/BioGRID) [PMID 29568061, 36089195]; NBN (BioGRID) [PMID 21187428, 26527279].